Organism: Homo sapiens
Source: Enrichr library CellMarker Augmented 2021
Set type: marker genes of a cell type
Resource: http://biocc.hrbmu.edu.cn/CellMarker/

Genes (101):
- IGFBP6 (insulin like growth factor binding protein 6)
- EXT1 (exostosin glycosyltransferase 1)
- IGFBP4 (insulin like growth factor binding protein 4)
- SH2D4A (SH2 domain containing 4A)
- LURAP1L (leucine rich adaptor protein 1 like)
- GNG12 (G protein subunit gamma 12)
- PARVA (parvin alpha)
- NT5E (5'-nucleotidase ecto)
- FGA (fibrinogen alpha chain)
- NGF (nerve growth factor)
- S100A3 (S100 calcium binding protein A3)
- AMOTL2 (angiomotin like 2)
- YAP1 (Yes1 associated transcriptional regulator)
- CAV2 (caveolin 2)
- MT1A (metallothionein 1A)
- PRL (prolactin)
- SYDE1 (synapse defective Rho GTPase activating protein 1)
- STC1 (stanniocalcin 1)
- DKK1 (dickkopf Wnt signaling pathway inhibitor 1)
- SRPX2 (sushi repeat containing protein X-linked 2)
- SNAI2 (snail family transcriptional repressor 2)
- KRTAP2-3 (keratin associated protein 2-3)
- WWTR1 (WW domain containing transcription regulator 1)
- AJUBA (ajuba LIM protein)
- EVA1A (eva-1 homolog A, regulator of programmed cell death)
- SERPINH1 (serpin family H member 1)
- SLC39A14 (solute carrier family 39 member 14)
- IGFBP1 (insulin like growth factor binding protein 1)
- CCND1 (cyclin D1)
- GATA6 (GATA binding protein 6)
- BDNF (brain derived neurotrophic factor)
- IGFBP3 (insulin like growth factor binding protein 3)
- S100A16 (S100 calcium binding protein A16)
- FRMD6 (FERM domain containing 6)
- FN1 (fibronectin 1)
- NNMT (nicotinamide N-methyltransferase)
- ARSJ (arylsulfatase family member J)
- GBE1 (1,4-alpha-glucan branching enzyme 1)
- KISS1 (KiSS-1 metastasis suppressor)
- TNFRSF12A (TNF receptor superfamily member 12A)
- AXL (AXL receptor tyrosine kinase)
- AHSG (alpha 2-HS glycoprotein)
- LOXL2 (lysyl oxidase like 2)
- GPR39 (G protein-coupled receptor 39)
- C1orf53 (chromosome 1 open reading frame 53)
- IL11 (interleukin 11)
- PVR (PVR cell adhesion molecule)
- OSMR (oncostatin M receptor)
- VEGFC (vascular endothelial growth factor C)
- BMP1 (bone morphogenetic protein 1)
- SGCE (sarcoglycan epsilon)
- TRNP1 (TMF1 regulated nuclear protein 1)
- GPX8 (glutathione peroxidase 8 (putative))
- PTHLH (parathyroid hormone like hormone)
- EPHA2 (EPH receptor A2)
- RND3 (Rho family GTPase 3)
- RPSAP52 (ribosomal protein SA pseudogene 52)
- ERRFI1 (ERBB receptor feedback inhibitor 1)
- EGFR (epidermal growth factor receptor)
- IFNWP19 (interferon omega 1 pseudogene 19)
- NQO1 (NAD(P)H quinone dehydrogenase 1)
- MYO1B (myosin IB)
- AOX1 (aldehyde oxidase 1)
- ADGRG6 (adhesion G protein-coupled receptor G6)
- TM4SF1 (transmembrane 4 L six family member 1)
- FOXC2 (forkhead box C2)
- NTN4 (netrin 4)
- FGB (fibrinogen beta chain)
- F2 (coagulation factor II, thrombin)
- FOSL1 (FOS like 1, AP-1 transcription factor subunit)
- SNX7 (sorting nexin 7)
- TNFRSF11B (TNF receptor superfamily member 11b)
- NR2F1 (nuclear receptor subfamily 2 group F member 1)
- EPS8 (EGFR pathway substrate 8, signaling adaptor)
- BMP4 (bone morphogenetic protein 4)
- PLK2 (polo like kinase 2)
- AMBP (alpha-1-microglobulin/bikunin precursor)
- SERPINE1 (serpin family E member 1)
- LOX (lysyl oxidase)
- KRT80 (keratin 80)
- SRPX (sushi repeat containing protein X-linked)
- ITGB1 (integrin subunit beta 1)
- CA9 (carbonic anhydrase 9)
- MATN3 (matrilin 3)
- ANGPTL4 (angiopoietin like 4)
- ARHGEF28 (Rho guanine nucleotide exchange factor 28)
- ADRA1B (adrenoceptor alpha 1B)
- ANKRD1 (ankyrin repeat domain 1)
- FGG (fibrinogen gamma chain)
- PLOD2 (procollagen-lysine,2-oxoglutarate 5-dioxygenase 2)
- DCBLD2 (discoidin, CUB and LCCL domain containing 2)
- AFP (alpha fetoprotein)
- NR2F2 (nuclear receptor subfamily 2 group F member 2)
- TFPI2 (tissue factor pathway inhibitor 2)
- FSTL3 (follistatin like 3)
- TGFB2 (transforming growth factor beta 2)
- CAV1 (caveolin 1)
- STC2 (stanniocalcin 2)
- FST (follistatin)
- KRT7 (keratin 7)
- MET (MET proto-oncogene, receptor tyrosine kinase)

Set: Decidual cell:Placenta
